Organism: Danio rerio
Source: Gene Ontology annotations
Aspect: molecular function
Evidence codes: IDA direct assay

Genes annotated directly (2):
- mc2r: enables, IDA PMID:20138960
- mrap: contributes to, IDA PMID:20138960

GO term: corticotropin receptor activity
Combining with corticotropin to initiate a change in cell activity.
Identifier: GO:0004978
Synonyms: ACTH receptor activity; adrenocorticotropic hormone receptor activity; adrenocorticotropin receptor activity
Parent terms: is a melanocortin receptor activity; is a neuropeptide receptor activity
